Organism: Caenorhabditis elegans
Source: WormEnrichr library GO Cellular Component AutoRIF Predicted zscore
Set type: genes predicted for the term from their co-expression with genes already linked to it

Genes (200):
aap-1, ama-1, ani-1, apc-1, apc-17, aph-1, apr-1, ari-1.4, arid-1, aspm-1, athp-1, athp-2, atm-1, attf-3, B0491.6, B0511.12, bltp-2, brf-1, C08F8.3, C32D5.10, C49F5.6, C50B6.3, C50F2.2, cam-1, capg-1,
ccep-97, ced-3, ced-9, ceh-44, cfp-1, cip-2A, citk-1, citk-2, clk-2, cnk-1, coh-1, crml-1, cyk-4, D1044.6, dcap-2, dna-2, dpy-28, dsh-2, dut-1, efa-6, efl-1, emb-5, ergo-1, F12F6.1, F19B10.5,
F23D12.2, F31F6.2, F33E11.3, F46B6.5, gei-6, gex-3, gid-1, gld-3, glp-1, gon-4, gsox-1, hcp-1, hcp-6, him-1, hira-1, hmp-2, hsr-9, icp-1, ifet-1, imb-2, ing-3, ints-2, ints-7, isw-1, jmjd-2,
K09E3.7, K12D12.5, kin-4, klp-19, lag-1, lat-1, lem-4, let-711, lex-1, lin-13, lin-36, lin-5, lsd-1, mab-20, maco-1, mat-1, mbtr-1, mcd-1, mcm-2, mcm-3, mcm-4, mcm-7, meg-4, mel-11, mel-28,
mep-1, mes-1, mes-4, mex-1, mip-2, mre-11, mtm-3, nasp-2, nefr-1, nfi-1, noca-1, nop-1, nos-1, npp-10, npp-14, npp-21, npp-3, npp-6, npp-8, orc-1, orc-4, par-3, patr-1, pcaf-1, phf-10,
picc-1, pig-1, pis-1, plk-1, pold-1, pole-1, pqe-1, pqn-59, pqn-65, prp-8, R09A8.2, rcor-1, rde-10, rga-3, rgr-1, rif-1.1, rin-1, rsa-2, sas-1, sax-7, scc-1, scc-3, sdc-1, set-16, set-21,
sftb-1, sin-3, smc-3, smc-4, smc-6, smgl-2, snpc-4, snrp-200, spr-5, spt-16, srgp-1, sumv-1, sup-17, sur-2, swsn-7, T05F1.2, T07C4.3, T07F8.4, T16G12.6, tam-1, tbck-1, tim-1, tlk-1, top-2, trcs-2,
trpp-9, trr-1, ubq-1, ubr-5, ulp-2, unc-40, unc-71, vab-1, viln-1, W04A8.6, wapl-1, wee-1.3, wnk-1, xpo-1, Y119C1A.1, Y24F12A.1, Y48G1C.8, Y50D7A.8, Y53F4B.9, Y77E11A.7, zen-4, ztf-18, ztf-20, zyg-12, zyg-9

Set: centriole (GO:0005814)
